Disease: focal epilepsy
Species: Mus musculus
Database: Alliance of Genome Resources disease annotations
Description: An epilepsy that is characterized by seizures that are preceded by an isolated disturbance of a cerebral function and arise from an epileptic focus, a small portion of the brain that serves as the irritant driving the epileptic response.
Identifier: DOID:2234
Synonyms: abdominal epilepsy; amygdalo-hippocampal epilepsies; Amygdalo-Hippocampal Epilepsy; benign occipital epilepsies; Benign Occipital Epilepsy; Childhood Benign Focal Epilepsy
Parent terms: is a epilepsy
Child terms with annotated genes: familial focal epilepsy with variable foci (4); temporal lobe epilepsy (66); benign epilepsy with centrotemporal spikes (1); frontal lobe epilepsy (4)
Evidence codes: IEA electronic annotation

Associated genes (3):
- Depdc5 (DEP domain containing 5): implicated via orthology, IEA based on depdc5 (Dre)
- Cnr1 (cannabinoid receptor 1): implicated via orthology, IEA based on Cnr1 (Rno)
- Mmp9 (matrix metallopeptidase 9): marker via orthology, IEA based on Mmp9 (Rno)

Further genes annotated to more specific terms (73):
- Map2 (microtubule-associated protein 2)
- Gal (galanin and GMAP prepropeptide)
- Kcnn4 (potassium intermediate/small conductance calcium-activated channel, subfamily N, member 4)
- Kcnab1 (potassium voltage-gated channel, shaker-related subfamily, beta member 1)
- Agt (angiotensinogen)
- Nprl3 (nitrogen permease regulator-like 3)
- Rasgrf1 (RAS protein-specific guanine nucleotide-releasing factor 1)
- Kcnt1 (potassium channel, subfamily T, member 1)
- Avp (arginine vasopressin)
- Npy (neuropeptide Y)
- Dcx (doublecortin)
- Fyn (Fyn proto-oncogene, Src family tyrosine kinase)
- Dlg4 (discs large MAGUK scaffold protein 4)
- Shh (sonic hedgehog signaling molecule)
- Azgp1 (alpha-2-glycoprotein 1, zinc)
- Cyfip1 (cytoplasmic FMR1 interacting protein 1)
- Pgf (placental growth factor)
- Abcb1b (ATP-binding cassette, sub-family B member 1B)
- Cpa6 (carboxypeptidase A6)
- Mapt (microtubule-associated protein tau)
- Tbc1d24 (TBC1 domain family, member 24)
- Nprl2 (NPR2 like, GATOR1 complex subunit)
- Casp2 (caspase 2)
- Rgma (repulsive guidance molecule family member A)
- Slc6a1 (solute carrier family 6 (neurotransmitter transporter, GABA), member 1)
- Slc32a1 (solute carrier family 32 (GABA vesicular transporter), member 1)
- Cacna1a (calcium channel, voltage-dependent, P/Q type, alpha 1A subunit)
- Glud1 (glutamate dehydrogenase 1)
- Ptprz1 (protein tyrosine phosphatase receptor type Z, polypeptide 1)
- Adk (adenosine kinase)
- Hcn1 (hyperpolarization activated cyclic nucleotide gated potassium channel 1)
- Grin2b (glutamate receptor, ionotropic, NMDA2B (epsilon 2))
- Mbp (myelin basic protein)
- Npy1r (neuropeptide Y receptor Y1)
- Fos (Fos proto-oncogene, AP-1 transcription factor subunit)
- Ywhaz (tyrosine 3-monooxygenase/tryptophan 5-monooxygenase activation protein, zeta polypeptide)
- Actb (actin, beta)
- Vdac2 (voltage-dependent anion channel 2)
- Nsf (N-ethylmaleimide sensitive fusion protein)
- Cdc42 (cell division cycle 42)
- Ntrk2 (neurotrophic tyrosine kinase, receptor, type 2)
- Cabp1 (calcium binding protein 1)
- Dtnbp1 (dystrobrevin binding protein 1)
- Ak2 (adenylate kinase 2)
- Napa (N-ethylmaleimide sensitive fusion protein attachment protein alpha)
- Grik5 (glutamate receptor, ionotropic, kainate 5 (gamma 2))
- Ywhaq (tyrosine 3-monooxygenase/tryptophan 5-monooxygenase activation protein theta)
- Homer2 (homer scaffolding protein 2)
- Homer1 (homer scaffolding protein 1)
- Lgi1 (leucine-rich repeat LGI family, member 1)
- Glul (glutamate-ammonia ligase)
- Cxcr4 (C-X-C motif chemokine receptor 4)
- Foxo3 (forkhead box O3)
- Crhbp (corticotropin releasing hormone binding protein)
- Scn3a (sodium channel, voltage-gated, type III, alpha)
- Chrna2 (cholinergic receptor nicotinic alpha 2 subunit)
- Crh (corticotropin releasing hormone)
- Nos1 (nitric oxide synthase 1, neuronal)
- Pdyn (prodynorphin)
- Chrna4 (cholinergic receptor, nicotinic, alpha polypeptide 4)
- Chrnb2 (cholinergic receptor nicotinic beta 2 subunit)
- Prickle1 (prickle planar cell polarity protein 1)
- Npy2r (neuropeptide Y receptor Y2)
- Dbn1 (drebrin 1)
- Gdnf (glial cell line derived neurotrophic factor)
- Kcna1 (potassium voltage-gated channel, shaker-related subfamily, member 1)
- Hdac2 (histone deacetylase 2)
- Reln (reelin)
- Mtor (mechanistic target of rapamycin kinase)
- Add1 (adducin 1)
- Grm1 (glutamate receptor, metabotropic 1)
- Abcb1a (ATP-binding cassette, sub-family B member 1A)
- Aqp4 (aquaporin 4)
